# intestinal epithelial cell development

Organism: Gallus gallus
Source: Gene Ontology annotations
Aspect: biological process
Evidence codes: IEA electronic annotation

The process whose specific outcome is the progression of a columnar/cuboidal epithelial cell of the intestine over time, from its formation to the mature structure.

Genes annotated directly (3):
- IL6ST (interleukin 6 signal transducer): involved in, IEA
- SRC (SRC proto-oncogene, non-receptor tyrosine kinase): involved in, IEA
- YAP1 (Yes associated protein 1): involved in, IEA

Identifier: GO:0060576
Parent terms: is a columnar/cuboidal epithelial cell development; part of intestinal epithelial cell differentiation
